behavioral response to starvation (GO:0042595)
Drosophila melanogaster, FlyEnrichr library GO Biological Process GeneRIF Predicted zscore

Set type: genes predicted for the term from their co-expression with genes already linked to it

Genes (37):
AlaRS, babo, beta-PheRS, Cdc42, cpa, Cpsf73, CrebB, Cul4, Dp1, drk, E2f1, EndoGI, Ge-1, Hem, hep, InR, Jra, kuz, l(2)gd1, Map205, Moe, Myc, Pak3, Pat1, pds5,
Rala, Rok, S6k, sd, Sec6, SMC1, Spc105R, spi, Sym, tefu, Tis11, Vang
